ZNF74 (zinc finger protein 74)
Homo sapiens, ChEA3 tissue library, brain

Content: genes co-expressed with the factor in samples of this tissue

Co-expressed genes (300):
RP11-463M14.1, OSBPL9P4, CWF19L1, SPINK13, ARIH2OS, OR4C10P, SMIM18, FCAMR, OR10H1, RP11-710E1.1, DUX4L46, AC009948.7, IL7, EIF3L, TUBB, JPT1, CIAO2AP2, ZNF738, MYCN, CD24, APEX1, TCF23, DRAXIN, EEF1A1, FER,
ORC6, MTND3P8, B3GALNT2P1, LGALS17A, C11orf21, RBMX, AC073135.2, FOXN3P1, ARK2C, TUBA1A, ERV3-1, GAL3ST4, RRAGB, RPL3, RP11-484L7.1, AUTS2, MCM7, CATSPERB, RPLP0, RACK1, NEUROG2, RPS3, MOCOS, INSR, RPL4,
RP11-365F18.3, EZH2, F2RL3, RP11-178A10.3, VEZF1, HNRNPH3, ILF3, SRGAP1, IGSF9, IGDCC3, ACVR2A, ACOXL, ZNF462, ODC1, CHD7, RPL18A, XRCC6P4, PRPF19P1, UBTFL2, STK31, MEX3A, CBLB, HMGB3, ALOX15B, SOX12,
RP3-354J5.3, FOXP2, GPR32, EEF1G, IGF2BP2, RP11-325O24.2, ST8SIA2, NCMAP, EXOC3L4, ASZ1, NDUFB1P1, UBL5P1, NHSL1, ASXL3, RP11-960H2.2, RP11-551L14.4, AC018865.11, HCAR1, RPL5, PRKX, ASMT, RP11-281P11.1, C2orf78, CTD-2313J17.3, ZNF618,
ZNF286B, MMP21, ACE3P, NREP, OR2A1, TMEM184A, ZNF397, OR51A9P, MRPL16, TRBV24OR9-2, RNF24, DPYSL5, TMSB15A, HNRNPR, AMD1P4, LA16C-2F2.5, NIBAN3, CYP2A7P1, AC093162.3, CNOT9, H3P6, MTND5P34, RP6-29D12.2, RP11-618I10.3, RP11-160C18.4,
RP6-14C6.3, RP11-449D8.3, DUX4L8, RP11-121C1.1, FTLP18, RP11-480G7.3, DUX4L7, MRPS35P2, USP3, EEF1A1P40, DEFB133, CSTP2, MED15P4, RP11-244C20.2, DUSP21, RP11-167P23.2, BOLA3P2, TRBV22-1, RP11-11A9.1, TRBV22OR9-2, RP11-143N13.4, NDUFA5P8, OR7G2, XGY1, RP5-1014O16.1,
GCNT3, KRTAP13-3, RP5-824H1.1, RP11-499P1.1, RP11-507A3.1, RP11-182J1.11, TRBV25OR9-2, NARF, IGLV3-7, RP11-170L3.2, SLC20A1P2, OR51H2P, AP000350.8, AC007967.4, RP11-397K18.1, GEMIN2P1, RP11-324E6.4, RP5-1014O16.9, AC027124.3, FCF1P9, LL22NC03-24A12.8, RP11-435I3.1, IGLV3-26, RP11-421B23.2, RP1-20N18.4,
RP11-643A5.1, RP11-639F1.1, RP11-100N3.2, TRGV11, IGLVVI-25-1, MTCYBP8, LL22NC03-23C6.12, OR5H14, OR5AQ1P, RP11-373D7.1, HNRNPC, IGHV1OR15-9, AARS1P1, TSPY25P, RP11-73B8.3, RP11-404F10.5, AC151960.1, S100A7P3, KRTAP9-7, DUX4L1, DUX4L2, DUX4L3, DUX4L5, DUX4L6, RPL23AP76,
RP11-344N17.13, RP11-630H24.3, AC073850.6, SLC20A1P3, AC015818.6, LL22NC03-84E4.13, RP11-575M4.1, KRTAP12-4, RPL36P1, CH17-223I5.10, RP11-23A22.1, SNRPGP19, RP11-539E17.3, SLC2AXP1, RPL23AP54, RP1-232L22__A.1, GS1-69O6.1, IGKV1-32, MTND6P1, RP11-73B2.3, RP11-541H12.1, IGLVI-68, OR5M4P, AC009892.5, RP1-139G21.4,
IGLC4, PRAMEF30P, IGHVII-15-1, CT476828.1, CT476828.10, CT476828.12, CT476828.13, CT476828.14, CT476828.16, CT476828.17, CT476828.18, CT476828.19, CT476828.2, CT476828.23, CT476828.24, CT476828.25, CT476828.3, CT476828.4, CT476828.6, CT476828.9, IGHVII-26-2, PRR20FP, MGAT2P1, IGHVIII-25-1, TRAJ56,
XXBAC-BPG16N22.5, CTD-2331H12.9, KRTAP23-1, GU182357.6, IGKV3D-34, SLC25A1P2, USP9YP33, TRBV23OR9-2, IGHVIII-76-1, RP11-432M8.20, KRTAP9-11P, RPL7AP13, RP11-464I4.1, USP9YP17, KRTAP10-12, IGKV3-25, CDY8P, UBE2V1P12, SSX19P, CTD-2358C21.2, RP11-776A13.4, FAM166AP2, CHEK2P3, USP9YP12, IGKV2-14,
OR4R2P, BPY2, BPY2B, BPY2C, IGHVII-62-1, RP4-775C13.3, AC006070.12, CTD-2526L21.2, RP1-43O17.2, CTD-2267G17.2, AC007967.2, AC013403.13, IGKV1OR2-11, IGKV1OR2-9, ZNF736P2Y, RP1-202I21.3, KRTAP9-10P, GS1-466O4.3, AC005626.3, RPL18AP17, RP11-63K6.5, IGKV3-31, REXO1L5P, RP11-468N14.4, AP000350.7
